Organism: Danio rerio
Source: Alliance of Genome Resources disease annotations
Evidence codes: IEA electronic annotation

Associated genes (11):
- ace (angiotensin I converting enzyme (peptidyl-dipeptidase A) 1): implicated via orthology, IEA based on ACE (Hsa)
- apcs (amyloid P component, serum): marker via orthology, IEA based on CRP (Hsa)
- crp3 (C-reactive protein 3): marker via orthology, IEA based on CRP (Hsa)
- crp4 (C-reactive protein 4): marker via orthology, IEA based on CRP (Hsa)
- crp5 (c-reactive protein, pentraxin-related 5): marker via orthology, IEA based on CRP (Hsa)
- crp6 (C-reactive protein 6): marker via orthology, IEA based on CRP (Hsa)
- crp7 (C-reactive protein 7): marker via orthology, IEA based on CRP (Hsa)
- f5 (coagulation factor V): implicated via orthology, IEA based on F5 (Hsa)
- itgb3a (integrin subunit beta 3a): implicated via orthology, IEA based on ITGB3 (Hsa)
- itgb3b (integrin subunit beta 3b): implicated via orthology, IEA based on ITGB3 (Hsa)
- mthfr (methylenetetrahydrofolate reductase (NAD(P)H)): implicated via orthology, IEA based on MTHFR (Hsa)

Disease: non-arteritic anterior ischemic optic neuropathy
An anterior ischemic optic neuropathy that is characterized by near-complete vision loss caused by acute ischemic damage to the optic nerve due to non-inflammatory small vessel disease.
Identifier: DOID:0050864
Synonyms: NAION; non-arteritic AION; non-arteritic anterior ischaemic optic neuropathy; nonarteritic anterior ischaemic optic neuropathy; nonarteritic anterior ischemic optic neuropathy
Parent terms: is a anterior ischemic optic neuropathy
